resistance to chemicals: increased (plant defensin NaD1)
Candida albicans SC5314, Candida Genome Database phenotype annotations

Parent terms: is a resistance to chemicals: increased

Genes whose perturbation gives this phenotype (1):
- CAALFM_C104510WA (uncharacterized protein): null, homozygous diploid, classical genetics PMID:23689717
